Organism: Mus musculus
Source: Gene Ontology annotations
Aspect: biological process
Evidence codes: IMP mutant phenotype

Genes annotated directly (1):
- Pdgfb (platelet derived growth factor subunit B): involved in, IMP PMID:15084468

GO term: metanephric glomerular mesangial cell development
The process whose specific outcome is the progression of a glomerular mesangial cell in the metanephros over time, from its formation to the mature structure.
Identifier: GO:0072255
Parent terms: is a glomerular mesangial cell development; part of metanephric glomerular mesangial cell differentiation
